Transcription factor: ZNF667 (zinc finger protein 667)
Species: Homo sapiens
Database: DoRothEA, low-confidence levels D and E
Confidence scale: A (highest, curated) to E (lowest, predicted from motifs or co-expression)

Confidence E, positive mode of regulation (524):
ALS2CL, STX16, SEZ6, PTK7, ZNF558, SPMAP2, TMEM37, ZNF248, INTU, PIP5K1B, CLCN7, PLD6, ZNF540, GAS7, FCN3, YJEFN3, KIF20B, HLF, FOXS1, EFNB1, CES3, OR6Q1, NDUFB4, MZF1, ATG4B,
RBMY1B, SEC11C, CFAP74, TRIM34, NT5C1B-RDH14, TBC1D2, DZIP1, TBX21, GALNS, RNF121, PWWP2B, MMP19, ZNF425, L3MBTL1, VCP, NPR2, ZC3H7A, MLF2, IL38, STAB1, RFFL, REL, SLC25A10, ATP6V1B1, GLCCI1,
CLDN15, PRTN3, PARP6, CHRNA6, DNAJC9, CLIC3, CSNK1G2, C2orf72, GAS6, GPR148, CFAP251, WDR6, ALX1, EID2B, SRGAP2, CHMP6, KDM4B, PACS2, PEG3, RPL10A, PPP5D1P, CENPM, NDUFS1, CRACR2B, RIPOR1,
REEP1, MKNK2, SMG8, LHX1, HOMER3, CNR1, CABIN1, UGGT2, ZNF208, GPR50, ZNF697, PSORS1C2, FARP1, NCLN, PARM1, CARD14, TSPY4, TMEM120A, COL20A1, CEP70, SHOX2, PAPOLA, ZBED8L, KLKB1, LMF2,
UPF3B, NPIPA1, MROH2A, SH2D6, AADAT, RRM2B, OOEP, ENO1, FRMD5, ZFP2, ADGRG3, PEPD, TSC22D3, CDC42BPB, WDFY2, GRAMD1B, SLC26A8, AP3D1, CDK5, AP3B2, XAGE5, NOP16, DZANK1, NINL, KNDC1,
WHR1, TSPY3, LINS1, DLGAP4, HINT2, MED23, ZNF470, GRM4, PHKA2, ZNF814, RABL2B, NCKIPSD, PLPPR2, ACAP2, ZNF320, KAZN, NEIL1, RITA1, PCYOX1, RFC1, SGSM3, CEP164, CCDC106, KCNE3, LDLRAD4,
SCAMP5, ADGRG1, TIA1, HAUS7, POGZ, KRTAP16-1, OR2AG1, BFSP1, NCAPH2, SYCE1L, ACAD9, NPAS3, TAOK1, STMP1, SYTL2, TUB, MIF, TCOF1, GSDMB, CORO1A, CHST5, ALG13, BSG, PNPLA7, SIT1,
KCNJ16, WDR20, TFR2, SCD5, DNLZ, ZNF83, ZNF135, PRCP, DPAGT1, ABCC6, PTPA, PAOX, HPN, DIPK1C, IPO13, GPRASP2, NPC1L1, TNK2, FAM110B, RPH3A, ZFYVE21, B3GNT5, CRISPLD1, ZNF382, ITIH5,
RBMY1F, BTNL9, TBC1D22A, PRORY, PI4K2B, SKIDA1, ARHGEF11, ZNF84, SBNO2, ZNF518A, ELP2, ZNF471, GPR107, TRARG1, USP40, EBNA1BP2, TEX22, TRIP6, AGXT, ZFP28, LIMS1, EPS8L1, LETM1, PIK3R5, FAM156A,
TAS2R40, DLEC1, ZNF454, MYO15A, CALCOCO2, IVD, ARMCX2, DMRT3, GMPPA, CTDNEP1, OCA2, VARS2, RABL2A, ZNF677, SOHLH1, DDIAS, FNDC7, IAH1, BTN2A2, ME3, HLCS, MAEA, ADRB2, ADGRE2, ZNF862,
PTPRS, MORN4, WBP2NL, RPRD1B, COL6A1, DDX49, NOTCH1, ZSCAN18, ZNF816, KIFC3, SRGAP2B, SHISA9, STARD8, KRT80, C1orf210, DNASE1L1, TDRP, DLG5, SYNE2, RFX5, ZNF875, DYNLT5, LAS1L, RAP1GDS1, PARP1,
CYP46A1, PIK3R6, ELP5, AGAP3, FAM227A, CASD1, FAM117A, WDR27, EOLA1, INPP5J, POP5, ARID1A, GRIK5, FAT3, SH3BP2, PCGF3, SPEF2, CACNA1C, VEGFC, NFKBIL1, FCGR3A, SFT2D3, GARIN6, KLHL21, MAP6D1,
EOLA2, TMC6, CHN2, RAB41, C4B_2, ZNF831, ZNF781, TM4SF19, NIBAN1, ARHGAP12, TOM1, LHB, GTPBP6, TRMT10B, LRRC24, TRIM61, LILRB3, RPN2, GPRC5C, ZNF285, APBA2, DGKQ, EN2, SYTL5, KLHL29,
PLOD2, CPVL, ZNF229, ARL10, ASB7, ACTB, GRB7, CEP104, SLC25A14, AANAT, OXR1, PTPRE, TIAM2, TENM4, PYROXD2, CYP11B1, TLCD4-RWDD3, SLC4A1, XIAP, TTYH1, LDOC1, TRAPPC2L, NAV2, INF2, TMEM200A,
CCDC14, ZNF462, PRX, PRSS16, ADCYAP1R1, CDS2, SNRNP70, FBXO17, GPR137B, SLC7A9, MAP7D2, SMARCB1, BRIX1, PODNL1, RNASET2, GIGYF2, SRSF1, KLHL17, TSPY8, PCNA, GCN1, ETNK2, PHACTR3, PIEZO1, TTC12,
TMEM26, FABP3, KRABD4, ANAPC2, ANO9, HMOX1, LTF, HPX, RBMY1D, LRRC37A3, CALM1, KTI12, KAT7, KIAA0753, TRIM41, BPGM, SLC20A2, SLC19A1, GRIA2, APOC3, MARCHF9, DDX51, C16orf54, EGFL7, AJM1,
MANF, NEK6, MME, LONRF2, MYO18A, RBMY1J, SLC25A27, PPM1L, RGS12, ENPP3, CELF5, RNF225, TGM3, SLC25A47, PPP1R9A, SSH3, KRTAP10-6, SLC4A2, ZNF793, DZIP3, CGB5, A1BG, ZNF354B, PDE8A, RBPJ,
IFT140, DLG1, ZNF185, TNP1, ANKS3, AVIL, ATP10D, TAF3, ARHGAP23, ANKRD40, TIGD7, ZNF48, OR51B6, LDLR, KBTBD12, PDE2A, PDCD6, KRT15, ZAN, NIPSNAP2, EZH2, KLF13, LHPP, S100A2, JPT1,
LRP2BP, SMYD1, C19orf44, NCF1, PIRT, TAAR2, CCDC30, GAL, TBKBP1, FCGR3B, SSTR3, ABCA7, EFS, DAB2IP, ZNF569, USP9X, SPTBN4, GPC4, LILRA6, FBXL2, PSTPIP1, FDX2, RAD1, HECW2, TP53BP1,
SP5, RGL2, ZNF491, EARS2, CACNA1S, CCKBR, ZCWPW1, LMNA, ITGAX, PIK3CD, RAPGEFL1, CAPRIN2, CASP8AP2, CCDC12, ZNF582, ARHGAP22, CSRNP1, MRPS28, GML, SLC22A4, TEDC1, TRPV4, PIKFYVE, CGB8, MAP2K1,
FBXO31, ABI2, CCDC88C, SRGAP2C, CTNNA2, DCLK2, FBXL15, CMYA5, RWDD3, MTMR11, ZNF57, TCTN1, GRAMD1C, MON1B, CFAP91, SEC16A, AMZ2, ZNF528, TSPY2, CPEB1, DST, CES4A, DDX54, ZC3HAV1
